Pathway: N-Glycan antennae elongation
Species: Rattus norvegicus
Database: Reactome, Enrichment Map gene sets
Identifier: R-RNO-975577.1
Note: members projected from human orthologs

Genes (14):
- B4galt2 (beta-1,4-galactosyltransferase 2)
- B4galt3 (beta-1,4-galactosyltransferase 3)
- B4galt4 (beta-1,4-galactosyltransferase 4)
- B4galt5 (beta-1,4-galactosyltransferase 5)
- B4galt6 (beta-1,4-galactosyltransferase 6)
- Mgat4a (alpha-1,3-mannosyl-glycoprotein 4-beta-N-acetylglucosaminyltransferase A)
- Mgat4b (alpha-1,3-mannosyl-glycoprotein 4-beta-N-acetylglucosaminyltransferase B)
- Mgat4c (MGAT4 family, member C)
- Mgat5 (alpha-1,6-mannosylglycoprotein 6-beta-N-acetylglucosaminyltransferase)
- St3gal4 (ST3 beta-galactoside alpha-2,3-sialyltransferase 4)
- St6gal1 (ST6 beta-galactoside alpha-2,6-sialyltransferase 1)
- St8sia2 (ST8 alpha-N-acetyl-neuraminide alpha-2,8-sialyltransferase 2)
- St8sia3 (ST8 alpha-N-acetyl-neuraminide alpha-2,8-sialyltransferase 3)
- St8sia6 (ST8 alpha-N-acetyl-neuraminide alpha-2,8-sialyltransferase 6)
